regulation of cytokine production
Mus musculus, miEAA, miRPathDB GO Biological process mature

microRNAs (6):
mmu-miR-369-5p, mmu-miR-142a-5p, mmu-miR-378a-3p, mmu-miR-148b-3p, mmu-miR-1960, mmu-miR-152-3p
